Organism: Homo sapiens
Source: GenCC gene-disease validity submissions

Genes (1):
- FH (fumarate hydratase): strong (autosomal dominant, Ambry Genetics)

Disease: pheochromocytoma-paraganglioma
Identifier: MONDO:0035540
